# Gpr20

Organism: Mus musculus
Source: miEAA, miRTarBase mature

microRNAs (3):
mmu-miR-362-3p, mmu-miR-466i-3p, mmu-miR-329-3p
